# Ehlers-Danlos syndrome hypermobility type

Organism: Homo sapiens
Source: Rat Genome Database disease ontology annotations
Evidence codes: IAGP association of genotype and phenotype

An Ehlers-Danlos syndrome that is characterized by joint hyperextensibility without skeletal deformity.

Genes annotated directly (2):
- COL3A1 (collagen type III alpha 1 chain): IAGP from ClinVar PMID:25326637; IAGP from ClinVar PMID:25741868; IAGP PMID:7833919
- TNXB (tenascin XB): IAGP from ClinVar PMID:25326637

Identifier: DOID:14757
Synonyms: Benign hypermobility syndrome; EDS3; EDS III; Ehlers-Danlos syndrome type 3; Ehlers-Danlos syndrome type III
Parent terms: is a Ehlers-Danlos syndrome
